Set: GOBP_SALIVARY_GLAND_MORPHOGENESIS
Species: Homo sapiens
Database: MSigDB 2026.2.Hs, GO biological process
Description: salivary gland morphogenesis
Exact source: GO:0007435

Members (8):
- BTBD7 (BTB domain containing 7)
- FGFR2 (fibroblast growth factor receptor 2)
- HGF (hepatocyte growth factor)
- NKX3-1 (NK3 homeobox 1)
- PDGFA (platelet derived growth factor subunit A)
- TGFB1 (transforming growth factor beta 1)
- TGFB2 (transforming growth factor beta 2)
- TGFB3 (transforming growth factor beta 3)
